mitochondrial processing peptidase complex
Mus musculus, Gene Ontology annotations

A protein complex consisting of a regulatory subunit (alpha-MPP) and a catalytic subunit (beta-MPP) that catalyzes the release of N-terminal targeting peptides from precursor proteins imported into the mitochondrion.

Identifier: GO:0017087
Parent terms: is a mitochondrial protein-containing complex; is a endopeptidase complex; part of mitochondrial matrix
Aspect: cellular component
Evidence codes: IBA biological aspect of ancestor; IEA electronic annotation; ISO sequence orthology

Genes annotated directly (3):
- Pmpca (peptidase (mitochondrial processing) alpha): part of, IBA; IEA; ISO
- Pmpcb (peptidase (mitochondrial processing) beta): part of, IBA; ISO; IEA
- Uqcrc1 (ubiquinol-cytochrome c reductase core protein 1): part of, IBA
